abnormal cochlear hair cell stereociliary bundle morphology
Rattus norvegicus, Rat Genome Database, Mammalian Phenotype annotations

any structural anomaly or disruption of the typical pattern of arrangement of mechanosensitive hair bundles which are composed of thick long microvilli (stereocilia) and are located at the apical end of cochlear inner and outer hair cells

Identifier: MP:0004521
Synonyms: abnormal cochlear hair bundles; abnormal cochlear hair cell stereocilia; abnormal cochlear hair cell stereociliary bundles
Parent terms: is a abnormal cochlear hair cell morphology

Genes whose perturbation gives this phenotype (1):
- Myo7a (myosin VIIA): PMID:15965244
